pancreatic carcinoma
Mus musculus, Alliance of Genome Resources disease annotations

A pancreas cancer that derives from epithelial cells located in the exocrine pancreas.

Identifier: DOID:4905
Synonyms: carcinoma of pancreas; exocrine pancreas carcinoma; pancreatic acinar carcinoma
Parent terms: is a malignant exocrine pancreas neoplasm; is a carcinoma
Child terms with annotated genes: pancreatic ductal carcinoma (113); pancreatic adenocarcinoma (65); pancreatic solid pseudopapillary carcinoma (1)
Evidence codes: IEA electronic annotation; TAS traceable author statement

Associated genes (11):
- Cdkn1a (cyclin dependent kinase inhibitor 1A): marker via orthology, IEA based on CDKN1A (Hsa)
- Cdkn2a (cyclin dependent kinase inhibitor 2A): implicated via orthology, IEA based on CDKN2A (Hsa)
- Cdkn2b (cyclin dependent kinase inhibitor 2B): implicated via orthology, IEA based on CDKN2A (Hsa)
- Chd3 (chromodomain helicase DNA binding protein 3): marker via orthology, IEA based on Chd3 (Rno)
- Dact2 (dishevelled-binding antagonist of beta-catenin 2): implicated via orthology, IEA based on dact2 (Dre)
- Hnrnpa2b1 (heterogeneous nuclear ribonucleoprotein A2/B1): marker via orthology, IEA based on Hnrnpa2b1 (Rno)
- Kdr (kinase insert domain protein receptor): implicated via orthology, IEA based on KDR (Hsa)
- Kras (Kras proto-oncogene, GTPase): implicated, TAS (Kras<tm1Bbd>) PMID:17349585; TAS (Kras<tm4Tyj>) PMID:14706336
- Mir155 (microRNA 155): marker via orthology, IEA based on MIR155 (Hsa)
- Myc (Myc proto-oncogene, bHLH transcription factor): implicated, TAS (Tg(Ela1-Myc)160Bri) PMID:1986386; TAS (Tg(Ela1-Myc)158Bri) PMID:1986386; TAS (Tg(Ela1-Myc)159Bri) PMID:1986386 | implicated via orthology, IEA based on MYC (Hsa)
- Raf1 (Raf1 proto-oncogene, serine/threonine kinase): marker via orthology, IEA based on Raf1 (Rno)

Further genes annotated to more specific terms (129):
Vegfd, Il4, Smo, Bmi1, Serpina1a, Trp63, Pms1, Tgfbr2, Mapk10, Mcm7, Ins1, Muc4, Cdk4, Ace2, Vhl, Tgfb2, Cdk6, Gstt1, Trp73, Hras, Igf1r, Fasl, Msln, Gstp3, Smad4,
Alb, Cxcr4, S100a8, Agr2, Fscn1, Plat, Cd59b, Fgf2, Cldn4, Cfhr2, Tgfb1, Nras, Muc1, Cckar, Met, Akr7a5, Anxa5, Kdm2b, Calr, Hrg, Vegfc, E2f1, Smad2, L1cam, Ccne2,
Akt3, Got1, Pik3r2, Adgrb1, Src, Serpina1b, Pax6, Cckbr, Fubp1, Tymp, Mir494, Muc5b, Palld, Rnf2, Ntrk3, Hspa8, Ccne1, Ptprb, Vnn1, Mdm2, Rac1, Tgfbr1, Ace, Mapk8, Tmprss3,
Jak1, Dnmt1, Heatr1, Muc3a, Pld1, Smad7, Dnmt3b, Map2k1, Gstp1, Adam9, Anxa8, Ccnd1, Ralbp1, Cbx7, Tgfb3, Krt7, Mapk1, Mmp9, Muc5ac, Serpina1c, Pik3cg, Mapk9, Braf, Mmp2, Thbs1,
Cldn13, Cd40, Rxra, Nfkb1, Nme1, Glipr2, Pparg, Adam8, Anxa2, Ins2, Apoc1, Gstp2, Eif5a2, Mapk3, Egf, Serpina1e, Foxm1, Mgmt, Ptprm, Rala, Il4ra, Ralb, Men1, Tsc2, Cd59a,
Eif5a, Hdac1, Serpina1d, Trp53
